Gene set: PMC10031281-mmc2.xlsx-Drug Repurposing genes-Up-regulated Genes
Species: Homo sapiens
Database: Enrichr library Rummagene signatures
Study: PMC10031281
Set type: gene sets mined from supplementary tables of open-access papers
Resource: https://rummagene.com/

Labelled up (159):
ACKR3, ADAMTS9, AHNAK, ALPK2, ANKRD1, APLNR, APOBEC3B, APOBEC3D, APOBEC3F, APOBEC3G, APOBEC3H, ARL4D, BAMBI, BMP4, BMPER, BTG2, CCDC3, CCDC81, CD48, CDH13, CDKN2A, CDKN2B, CER1, CHL1, CITED2,
CLSTN2, COL13A1, COL27A1, COL3A1, COL4A1, COL4A2, COL5A1, COL5A2, COL6A1, COL6A2, COL9A2, COLEC12, CPE, CPED1, CRHBP, CTSZ, CYP26A1, DACH1, DIO3, DKK1, DKK4, DLC1, DOK6, DUSP4, EGFLAM,
ELOVL2, EOMES, ERBB4, FAM89A, FGF17, FLNC, FLRT3, FOXQ1, FREM1, FRZB, FST, FURIN, GAB2, GAB4, GABRB2, GASK1B, GATA4, GATA6, GYPA, GYPB, GYPE, HAND1, HAPLN1, HDC, HS3ST3A1,
HTRA1, IER3, IGF2, ITGA4, ITGA9, JAKMIP1, KDM6B, KIFC3, KLF8, LDLRAD4, LGR5, LHX1, LIX1L, LRRN4, LUM, MAMLD1, MAN1A1, MATN3, MEIS2, MEPE, MIXL1, MMP14, MRC2, MSX2, MYCT1,
MYOCD, MYOF, NOTUM, NPNT, NRCAM, NRP1, NRP2, NTN1, P3H2, PCDH10, PDZRN4, PGM5, PIK3R5, PITX2, PLCXD3, PLPP4, PLXNA2, PRDM1, PROS1, RASGRP3, RBM24, RFPL1, RFPL2, RFPL3, RFPL4A,
RFPL4AL1, RHAG, RHOBTB3, ROR2, RSPO3, SEMA3E, SERHL, SERHL2, SERPINE2, SHOX2, SIPA1L2, SLC16A3, SLC46A3, SLCO2A1, SMAD6, SOCS3, SOX17, ST8SIA4, SVEP1, TBX3, TDRD7, TGFB1, THSD7B, TNC, TNFRSF19,
TNRC18, TRPA1, UNC5C, VIM, VWF, WLS, ZAP70, ZEB2, ZFPM2
